Atg8-family ligase activity
Macaca mulatta, Gene Ontology annotations

Catalysis of the covalent attachment of the ubiquitin-like protein Atg8 family modifier to phosphatidylethanolamine or phosphatidylserine on a membrane.

Identifier: GO:0019776
Synonyms: APG8 ligase activity; Atg8-like ligase activity
Parent terms: is a ubiquitin-like protein ligase activity
Aspect: molecular function
Evidence codes: IBA biological aspect of ancestor; IEA electronic annotation

Genes annotated directly (3):
- ATG12 (autophagy related 12): contributes to, IBA
- ATG5 (autophagy related 5): contributes to, IBA | enables, IEA
- ATG3 (autophagy related 3): enables, IEA
